# nucleoside transmembrane transporter activity

Organism: Sus scrofa
Source: Gene Ontology annotations
Aspect: molecular function
Evidence codes: IBA biological aspect of ancestor; IEA electronic annotation

Enables the transfer of a nucleoside, a nucleobase linked to either beta-D-ribofuranose (ribonucleoside) or 2-deoxy-beta-D-ribofuranose, (a deoxyribonucleotide) from one side of a membrane to the other.

Genes annotated directly (1):
- SLC29A2 (solute carrier family 29 member 2): enables, IEA; IBA

Genes annotated directly: enables, IEA (6):
- SLC29A1 (solute carrier family 29 member 1)
- SLC28A1 (solute carrier family 28 member 1)
- SLC28A3 (solute carrier family 28 member 3)
- SLC28A2 (solute carrier family 28 member 2)
- SLC29A4 (solute carrier family 29 member 4)
- SLC29A3 (solute carrier family 29 member 3)

Further genes annotated to more specific terms (3):
SLC22A1, SLC22A2, SLC25A26

Identifier: GO:0005337
Parent terms: is a nucleobase-containing compound transmembrane transporter activity; is a carbohydrate derivative transmembrane transporter activity
Child terms with annotated genes: nucleoside:sodium symporter activity (3); purine nucleoside transmembrane transporter activity (3); pyrimidine nucleoside transmembrane transporter activity (7)
